microRNA set: Biosynthesis of unsaturated fatty acids
Species: Homo sapiens
Database: miEAA, miRPathDB KEGG mature

microRNAs (7):
hsa-miR-675-5p hsa-miR-4466 hsa-miR-4474-3p hsa-miR-5590-3p hsa-miR-155-5p hsa-miR-142-5p hsa-miR-6501-3p
